# GOBP_POSITIVE_REGULATION_OF_EPITHELIAL_CELL_MIGRATION

Organism: Homo sapiens
Source: MSigDB 2026.2.Hs, GO biological process

positive regulation of epithelial cell migration

Members (44):
ADAM9, ARF6, BMPR2, CAPN7, CLASP1, CLASP2, CTSH, DOCK1, DOCK5, ENPP2, EPB41L4B, FGF10, FGF7, GLIPR2, HAS2, HBEGF, HDAC6, HIF1A, IFNG, INSL3, IQSEC1, ITGA2, MAP4K4, MAPRE2, MIR221,
MIR222, MMP9, MTOR, PFN1, PLCG1, PLCG2, PPM1F, PRKCE, PTK2, RAB11A, RAB25, RREB1, RTN4, SOX9, SRC, TAC1, TACR1, TGFB2, VIL1

Exact source: GO:0010634
